Organism: Homo sapiens
Source: ChEA3, Enrichr query co-occurrence library
Content: the 300 genes that most often appear with the factor in gene lists submitted for enrichment analysis

Co-occurring genes (299):
ID3, ID1, DLEC1, PXDN, CCN1, EGR1, SMAD6, PTP4A3, CDKN1A, TINAGL1, DDR2, PDK4, ID2, CCN2, CYP1B1, TIMP3, LRIG1, GADD45B, TNS1, AURKB, THBS1, BHLHE40, PLPP3, DDIT4, DUSP12,
SERPINE1, TXNIP, SGK1, IGFBP3, MLF2, ADAMTS1, FOS, ZBTB16, SERPINB8, CXCL10, IGFBP5, KLF4, ANGPTL4, CXCL12, COL1A1, ID4, HOOK2, TGFB2, ADM, TGFBR3, ATF3, SMIM29, TGFBI, GATD3, TGM2,
DUSP6, DHRS3, AKAP12, EPAS1, FN1, OSER1, TAGLN, MYLK, CEBPD, PMEPA1, NPRL3, GDF15, SMAD7, GAS1, GSN, KLF9, IGFBP4, AMOTL2, CCL2, SYNPO, EMP1, MME, SOCS3, TSC22D3, LIFR,
COL5A1, UNC5B, NRP1, FST, NCOA3, CCND1, FKBP5, BTG2, KLF15, BMP2, IRS2, ABCA1, ZFP36, CELSR1, BCL6, PRSS23, RHOB, AHNAK, NEDD9, GPX3, MRC2, NR4A1, HMOX1, C1QTNF1, HHAT,
TNS3, CAV1, CSF1, EDN1, HSPB1, COL12A1, CNTN1, VSIG2, FGFR2, LOXL2, NFIA, SPARC, ANKRD1, ERRFI1, HEY1, CRISPLD2, SFRP1, JUNB, MAFB, MT2A, JUN, COL4A1, EPHA2, NFIX, CCDC80,
LFNG, COL4A2, FAM107A, FOSL2, ZCCHC24, CAVIN2, CDKN1C, PHLDA1, SNAI2, FMO4, EFEMP1, NAV2, TNFAIP2, NDRG1, MCAM, CTDSP2, FBLN2, HSPB8, DAB2, CD44, SULF2, JAG1, HTRA1, MAF, S1PR1,
GADD45G, LIMCH1, CRYAB, FOXC1, LOX, RGS2, SOCS2, BMF, MYL9, SORBS2, FBXO32, FOSB, COL3A1, IER3, PDE4B, ANK1, NNMT, COL18A1, TNS2, DPYSL2, SPHK1, PKDCC, ZFP36L1, PDGFRA, ETS1,
SERPINE2, PDGFRB, MRTFA, BMP4, CXXC1, SLC7A2, DCN, EGFR, SCARA3, SOX4, FGFR1, NUAK1, PXMP2, VCAN, AOX1, NFIB, TNC, KIF26B, SOX9, CXXC5, ALPL, AQP1, EGR2, ACTA2, TBX3,
IL1R1, LPAR1, SELENOP, FSTL1, MN1, ZEB2, MGLL, GAS6, TPM1, LTBP3, GASK1B, FGFR3, IGFBP6, SMAD9, CYP26B1, ACKR3, ADGRG1, CLU, THBD, HOOK1, LIMS2, PLPPR3, RASD1, COL1A2, INHBB,
DUSP4, KLF2, ENC1, SULF1, LOXL1, CSTB, PTGS2, SEMA3C, SDC4, FBLN5, SPRY1, C3, ALDH1A1, ADAM12, PRELP, NELL2, MGP, CITED2, SVEP1, ST3GAL5, BMPER, ARID5B, EBF1, PLK2, MATN2,
DUSP5, FLNC, IGFBP2, FOXO1, ITM2C, CAVIN1, PLXNA2, SOD3, RCAN2, BGN, ADAMTS9, GHR, CORO2B, IRS1, IER5L, CSRNP1, TGFB3, ARL4C, EGR3, SORCS2, GATA2, IGFBP7, SMAD3, SLIT1, CSRP1,
NR2F1, VASN, PHLDB2, DDAH1, RHOU, WNT5A, HBEGF, PPARG, EDNRB, CD36, LMCD1, IRX3, MYC, GPRC5A, NR2F2, ANXA1, COL5A2, PCDH18, S100A4, MSRB3, PRKCSH, NR4A3, NES, LHFPL6

Transcription factor: ATOH8 (atonal bHLH transcription factor 8)
